Organism: Mus musculus
Source: Alliance of Genome Resources curated wild-type expression
Aspect: anatomical structure

Genes expressed here (12):
- Cyp26b1 (cytochrome P450, family 26, subfamily b, polypeptide 1): (TS21, RNA in situ) PMID:25861444
- Ihh (Indian hedgehog): (TS21, RNA in situ) PMID:11118883
- Hoxd13 (homeobox D13): (TS21, RNA in situ) PMID:11850178
- Igfbp5 (insulin-like growth factor binding protein 5): (TS21, RNA in situ) PMID:9685224
- Col2a1 (collagen, type II, alpha 1): (TS21, RNA in situ) PMID:10495271
- Ptch1 (patched 1): (TS21, RNA in situ) PMID:9152005; (TS21, RNA in situ) PMID:11118883
- Sox9 (SRY (sex determining region Y)-box 9): (TS21, RNA in situ) PMID:16382150; (TS21, RNA in situ) PMID:21038449; 2 more
- Runx2 (runt related transcription factor 2): (TS21, knock-in reporter) PMID:10072783; (TS21, RNA in situ) PMID:10072783
- Igf1r (insulin-like growth factor I receptor): (TS21, RNA in situ) PMID:9685224
- Igf2 (insulin-like growth factor 2): (TS21, RNA in situ) PMID:9685224
- Spred2 (sprouty-related EVH1 domain containing 2): (TS21, knock-in reporter) PMID:20882678
- Cdon (cell adhesion associated, oncogene regulated): (TS21, knock-in reporter) PMID:36265686

Further genes annotated to more specific terms (13):
- Extl1 (exostosin-like glycosyltransferase 1)
- Papss2 (3'-phosphoadenosine 5'-phosphosulfate synthase 2)
- Irx1 (Iroquois homeobox 1)
- Rara (retinoic acid receptor, alpha)
- Rarg (retinoic acid receptor, gamma)
- Wnt5b (WNT family member 5B)
- Stc1 (stanniocalcin 1)
- Gli1 (GLI-Kruppel family member GLI1)
- Gli2 (GLI-Kruppel family member GLI2)
- Tcf7l2 (transcription factor 7 like 2, T cell specific, HMG box)
- Runx3 (runt related transcription factor 3)
- Wnt5a (WNT family member 5A)
- Cpxm1 (carboxypeptidase X, M14 family member 1)

Structure: forelimb digit pre-cartilage condensation
Identifier: EMAPA:32646
Parent terms: is a hand pre-cartilage condensation; part of forelimb digit mesenchyme
Child terms with annotated genes: forelimb phalanx pre-cartilage condensation (13); metacarpus pre-cartilage condensation (13)
